Organism: Schizosaccharomyces pombe
Source: PomBase single-locus phenotype annotations

Genes whose perturbation gives this phenotype (1):
- mcs4 (response regulator Mcs4): mcs4delta (deletion, Western blot assay) PMID:9136929

Phenotype: decreased protein kinase activity during cellular response to osmotic stress
A molecular function phenotype in which the observed rate of a protein kinase activity is decreased during a cellular response to osmotic stress.
Identifier: FYPO:0005270
Parent terms: is a decreased protein kinase activity
